Elevated expression in Hofbauer cells (cell type)
Homo sapiens, Human Protein Atlas

Genes (580):
- A2M: (cell type enhanced, 412.3 nCPM)
- ABCG2: (group enriched, 298.9 nCPM)
- ABRACL: (cell type enhanced, 469.7 nCPM)
- ACP2: (cell type enhanced, 116.9 nCPM)
- ACP5: (cell type enhanced, 82.6 nCPM)
- ACTB (actin beta): (cell type enhanced, 15051.8 nCPM)
- ADAP2: (cell type enhanced, 333.9 nCPM)
- ADCY7: (cell type enhanced, 78.7 nCPM)
- ADISSP: (cell type enhanced, 205.3 nCPM)
- AIF1: (group enriched, 2382.5 nCPM)
- AKIP1: (cell type enhanced, 88.4 nCPM)
- AKR1A1: (cell type enhanced, 567.0 nCPM)
- AKR1B1: (cell type enhanced, 477.1 nCPM)
- ALDH16A1: (cell type enhanced, 20.4 nCPM)
- ALOX5AP: (cell type enhanced, 559.5 nCPM)
- AMDHD2: (cell type enhanced, 223.4 nCPM)
- ANKH: (cell type enhanced, 1154.9 nCPM)
- AP1B1: (cell type enhanced, 304.7 nCPM)
- AP2M1: (cell type enhanced, 948.1 nCPM)
- AP2S1: (cell type enhanced, 1390.2 nCPM)
- AP5Z1: (cell type enhanced, 89.5 nCPM)
- APOBEC3G: (cell type enhanced, 39.8 nCPM)
- APOBEC3H: (cell type enhanced, 9.8 nCPM)
- APOBR: (cell type enhanced, 33.9 nCPM)
- ARHGAP25: (cell type enhanced, 190.1 nCPM)
- ARHGAP4 (Rho GTPase activating protein 4): (cell type enhanced, 28.3 nCPM)
- ARHGAP9 (Rho GTPase activating protein 9): (cell type enhanced, 73.5 nCPM)
- ARHGDIB: (cell type enhanced, 1168.4 nCPM)
- ARID3A: (cell type enhanced, 240.3 nCPM)
- ARID5A (AT-rich interaction domain 5A): (cell type enhanced, 114.5 nCPM)
- ARL11: (cell type enhanced, 45.4 nCPM)
- ARPC1B (actin related protein 2/3 complex subunit 1B): (cell type enhanced, 687.0 nCPM)
- ARPC3: (cell type enhanced, 571.9 nCPM)
- ARRB2: (cell type enhanced, 396.4 nCPM)
- ASAH1: (cell type enhanced, 1315.6 nCPM)
- ATOX1: (cell type enhanced, 985.0 nCPM)
- ATP5F1E: (cell type enhanced, 3957.3 nCPM)
- ATP5MF: (cell type enhanced, 813.6 nCPM)
- ATP5MJ: (cell type enhanced, 1211.9 nCPM)
- ATP6AP1: (cell type enhanced, 310.1 nCPM)
- ATP6AP2: (cell type enhanced, 1184.9 nCPM)
- ATP6V0B: (cell type enhanced, 860.9 nCPM)
- ATP6V0D1: (cell type enhanced, 364.3 nCPM)
- ATP6V1F: (cell type enhanced, 1268.8 nCPM)
- AURKB: (cell type enhanced, 48.5 nCPM)
- BATF: (cell type enhanced, 120.4 nCPM)
- BATF2: (cell type enhanced, 9.0 nCPM)
- BAX: (cell type enhanced, 333.2 nCPM)
- BCKDK: (cell type enhanced, 99.3 nCPM)
- BHLHE41: (cell type enhanced, 191.9 nCPM)
- BIN1 (bridging integrator 1): (cell type enhanced, 385.3 nCPM)
- BIRC5: (cell type enhanced, 76.9 nCPM)
- BIRC7: (cell type enhanced, 172.5 nCPM)
- BLOC1S1: (cell type enhanced, 387.1 nCPM)
- BLVRA: (cell type enhanced, 481.3 nCPM)
- BLVRB: (cell type enhanced, 2026.0 nCPM)
- BMP2K: (cell type enhanced, 630.6 nCPM)
- BRI3: (cell type enhanced, 909.0 nCPM)
- BST2: (cell type enhanced, 528.3 nCPM)
- BTK: (cell type enhanced, 75.2 nCPM)
- C1QB: (group enriched, 2336.0 nCPM)
- C1QC: (group enriched, 2312.4 nCPM)
- C2: (cell type enhanced, 16.3 nCPM)
- C3AR1: (cell type enhanced, 283.3 nCPM)
- CABLES1: (cell type enhanced, 242.9 nCPM)
- CALHM2: (cell type enhanced, 66.9 nCPM)
- CALM3: (cell type enhanced, 1222.1 nCPM)
- CAPG: (cell type enhanced, 508.0 nCPM)
- CAPZB: (cell type enhanced, 1600.0 nCPM)
- CARD18: (cell type enhanced, 78.9 nCPM)
- CASP1: (cell type enhanced, 134.6 nCPM)
- CCDC22: (cell type enhanced, 46.8 nCPM)
- CCL13: (cell type enhanced, 109.2 nCPM)
- CCL2: (cell type enhanced, 587.4 nCPM)
- CCL3: (cell type enhanced, 94.3 nCPM)
- CCL3L3: (group enriched, 2.5 nCPM)
- CCL4: (cell type enhanced, 85.3 nCPM)
- CCL4L2: (cell type enhanced, 22.2 nCPM)
- CCNA2: (cell type enhanced, 35.8 nCPM)
- CCR1: (cell type enhanced, 202.2 nCPM)
- CCRL2 (C-C motif chemokine receptor like 2): (cell type enhanced, 38.6 nCPM)
- CD109: (cell type enhanced, 172.0 nCPM)
- CD14 (CD14 molecule): (cell type enriched, 6153.6 nCPM)
- CD163: (cell type enhanced, 359.6 nCPM)
- CD163L1 (CD163 molecule like 1): (cell type enhanced, 136.1 nCPM)
- CD180: (cell type enhanced, 150.3 nCPM)
- CD200R1: (cell type enhanced, 83.7 nCPM)
- CD276: (cell type enhanced, 132.2 nCPM)
- CD28: (group enriched, 112.8 nCPM)
- CD300A: (cell type enhanced, 149.0 nCPM)
- CD300C: (cell type enhanced, 36.8 nCPM)
- CD33: (cell type enhanced, 120.5 nCPM)
- CD36: (cell type enhanced, 3461.3 nCPM)
- CD37: (cell type enhanced, 451.9 nCPM)
- CD4: (cell type enhanced, 224.0 nCPM)
- CD53: (cell type enhanced, 502.9 nCPM)
- CD5L: (group enriched, 633.8 nCPM)
- CD63: (cell type enhanced, 3923.7 nCPM)
- CD68: (cell type enhanced, 246.3 nCPM)
- CD83: (cell type enhanced, 406.0 nCPM)
- CD84: (cell type enhanced, 91.4 nCPM)
- CD86: (group enriched, 272.7 nCPM)
- CD99: (cell type enhanced, 1447.9 nCPM)
- CDC20: (cell type enhanced, 51.6 nCPM)
- CDCA3: (cell type enhanced, 29.8 nCPM)
- CDK1: (cell type enhanced, 97.9 nCPM)
- CDK4: (cell type enhanced, 196.8 nCPM)
- CDK5: (cell type enhanced, 45.8 nCPM)
- CDKN2C: (cell type enhanced, 55.5 nCPM)
- CEBPA: (cell type enhanced, 113.5 nCPM)
- CENPA: (cell type enhanced, 35.7 nCPM)
- CENPM: (cell type enhanced, 72.5 nCPM)
- CEP55: (cell type enhanced, 20.8 nCPM)
- CFL1: (cell type enhanced, 3412.1 nCPM)
- CHCHD10: (cell type enhanced, 744.7 nCPM)
- CHCHD6: (cell type enhanced, 387.6 nCPM)
- CHCHD7: (cell type enhanced, 313.6 nCPM)
- CIAO2A: (cell type enhanced, 221.1 nCPM)
- CITED2: (cell type enhanced, 641.3 nCPM)
- CKLF: (cell type enhanced, 205.7 nCPM)
- CLEC7A: (cell type enhanced, 112.8 nCPM)
- CLTA (clathrin light chain A): (cell type enhanced, 1405.7 nCPM)
- CMKLR1: (cell type enhanced, 77.3 nCPM)
- CMPK2: (cell type enhanced, 36.6 nCPM)
- CMTM3: (cell type enhanced, 130.9 nCPM)
- CMTM7: (cell type enhanced, 224.6 nCPM)
- CNDP2: (cell type enhanced, 319.0 nCPM)
- CNPY3: (cell type enhanced, 344.4 nCPM)
- CNRIP1: (cell type enhanced, 121.4 nCPM)
- COLEC12: (cell type enhanced, 863.2 nCPM)
- COLGALT1 (collagen beta(1-O)galactosyltransferase 1): (cell type enhanced, 120.5 nCPM)
- COMMD4: (cell type enhanced, 181.3 nCPM)
- COMMD5: (cell type enhanced, 93.9 nCPM)
- COMMD9: (cell type enhanced, 111.3 nCPM)
- COQ2 (coenzyme Q2, polyprenyltransferase): (cell type enhanced, 66.2 nCPM)
- CORO1A: (cell type enhanced, 438.6 nCPM)
- CORO1B: (cell type enhanced, 331.1 nCPM)
- COTL1: (cell type enhanced, 597.9 nCPM)
- CPVL: (cell type enhanced, 520.5 nCPM)
- CREG1: (cell type enhanced, 1020.2 nCPM)
- CRYBB1: (cell type enriched, 168.0 nCPM)
- CSF1R: (cell type enhanced, 647.5 nCPM)
- CSF2RA: (cell type enhanced, 158.7 nCPM)
- CTSB: (cell type enhanced, 627.2 nCPM)
- CTSC: (cell type enhanced, 2040.8 nCPM)
- CTSL: (cell type enhanced, 1183.9 nCPM)
- CTSS: (cell type enhanced, 519.0 nCPM)
- CTSZ: (cell type enhanced, 1473.3 nCPM)
- CYB5R5: (cell type enhanced, 3.4 nCPM)
- CYBA: (cell type enhanced, 2226.6 nCPM)
- CYBB: (cell type enhanced, 269.9 nCPM)
- CYBC1 (cytochrome b-245 chaperone 1): (cell type enhanced, 107.7 nCPM)
- CYSLTR1: (cell type enhanced, 67.7 nCPM)
- CYTH4: (cell type enhanced, 144.4 nCPM)
- CYTL1: (cell type enhanced, 27.3 nCPM)
- DAB2: (cell type enhanced, 1695.9 nCPM)
- DBNL: (cell type enhanced, 222.7 nCPM)
- DDAH2: (cell type enhanced, 95.3 nCPM)
- DDIT4L: (cell type enhanced, 27.4 nCPM)
- DEF6: (cell type enhanced, 197.0 nCPM)
- DENND1C: (cell type enhanced, 23.3 nCPM)
- DENND2D: (cell type enhanced, 108.2 nCPM)
- DIRAS1: (cell type enhanced, 10.6 nCPM)
- DKK2: (cell type enhanced, 91.1 nCPM)
- DLGAP3: (cell type enhanced, 21.6 nCPM)
- DMAC1: (cell type enhanced, 380.9 nCPM)
- DNASE2: (cell type enhanced, 210.7 nCPM)
- DNPH1: (cell type enhanced, 432.6 nCPM)
- DOK1: (cell type enhanced, 63.4 nCPM)
- DOK2: (cell type enhanced, 202.0 nCPM)
- DOK5: (cell type enhanced, 107.2 nCPM)
- DPH3: (cell type enhanced, 149.3 nCPM)
- DRAM2: (cell type enhanced, 228.7 nCPM)
- DTNB: (cell type enhanced, 451.4 nCPM)
- DTYMK: (cell type enhanced, 102.2 nCPM)
- DUSP3: (cell type enhanced, 143.1 nCPM)
- EFHD2 (EF-hand domain family member D2): (cell type enhanced, 289.6 nCPM)
- EGFL7: (cell type enhanced, 665.8 nCPM)
- EIF4EBP1: (cell type enhanced, 299.0 nCPM)
- EMILIN2: (cell type enhanced, 125.1 nCPM)
- EMP3: (cell type enhanced, 551.4 nCPM)
- ENSG00000249240: (cell type enhanced, 154.7 nCPM)
- ENSG00000260272: (cell type enhanced, 3.0 nCPM)
- ENSG00000289692: (group enriched, 6.5 nCPM)
- ENSG00000289694: (cell type enhanced, 12.3 nCPM)
- EPHB3: (cell type enhanced, 51.2 nCPM)
- EPOR: (cell type enhanced, 103.5 nCPM)
- ETV5: (cell type enhanced, 127.4 nCPM)
- F13A1: (group enriched, 3096.2 nCPM)
- FAH: (cell type enhanced, 90.0 nCPM)
- FAM20A: (cell type enhanced, 486.4 nCPM)
- FAM50A: (cell type enhanced, 201.6 nCPM)
- FAM78A (family with sequence similarity 78 member A): (cell type enhanced, 42.5 nCPM)
- FCER1G (Fc epsilon receptor Ig): (cell type enhanced, 2845.3 nCPM)
- FCGR1A (Fc gamma receptor Ia): (cell type enhanced, 350.0 nCPM)
- FCGRT: (cell type enhanced, 2332.4 nCPM)
- FES: (cell type enhanced, 83.8 nCPM)
- FEZ1: (cell type enhanced, 209.6 nCPM)
- FFAR3: (cell type enhanced, 1.1 nCPM)
- FGD2: (cell type enhanced, 49.6 nCPM)
- FGD5: (cell type enhanced, 44.5 nCPM)
- FGF13: (cell type enhanced, 505.2 nCPM)
- FKBP1A: (cell type enhanced, 24.7 nCPM)
- FOLR2: (cell type enriched, 2520.8 nCPM)
- FSCN1: (cell type enhanced, 666.5 nCPM)
- FTL: (group enriched, 84949.6 nCPM)
- FUCA1: (cell type enhanced, 180.2 nCPM)
- FUCA2: (cell type enhanced, 138.6 nCPM)
- FUOM (fucose mutarotase): (cell type enhanced, 214.1 nCPM)
- FXYD5: (cell type enhanced, 341.8 nCPM)
- GABRA3: (cell type enhanced, 98.4 nCPM)
- GALE: (cell type enhanced, 164.7 nCPM)
- GAS2L3: (cell type enhanced, 78.2 nCPM)
- GASK1B: (cell type enhanced, 127.8 nCPM)
- GGTA1: (cell type enhanced, 543.5 nCPM)
- GHDC: (cell type enhanced, 42.3 nCPM)
- GIMAP2: (cell type enhanced, 47.2 nCPM)
- GIMAP4: (cell type enhanced, 143.1 nCPM)
- GIMAP5: (cell type enhanced, 4.1 nCPM)
- GIMAP6: (cell type enhanced, 59.6 nCPM)
- GLIPR1 (GLI pathogenesis related 1): (cell type enhanced, 269.5 nCPM)
- GLMP: (cell type enhanced, 334.9 nCPM)
- GMFG: (cell type enhanced, 741.5 nCPM)
- GNAI2: (cell type enhanced, 484.1 nCPM)
- GNPDA1: (cell type enhanced, 203.3 nCPM)
- GPBAR1: (cell type enhanced, 22.9 nCPM)
- GPN3: (cell type enhanced, 140.8 nCPM)
- GPNMB (glycoprotein nmb): (cell type enhanced, 547.5 nCPM)
- GPR12: (cell type enhanced, 41.3 nCPM)
- GPR137B (G protein-coupled receptor 137B): (cell type enhanced, 236.6 nCPM)
- GPR150: (cell type enhanced, 6.4 nCPM)
- GPR34: (group enriched, 516.9 nCPM)
- GPR68: (cell type enhanced, 47.3 nCPM)
- GPR84 (G protein-coupled receptor 84): (group enriched, 18.2 nCPM)
- GPR85: (cell type enhanced, 88.0 nCPM)
- GRAP: (cell type enhanced, 18.2 nCPM)
- GRIN2C: (cell type enhanced, 42.5 nCPM)
- GRN: (cell type enhanced, 975.8 nCPM)
- GSTO1: (cell type enhanced, 491.2 nCPM)
- GTF3C6: (cell type enhanced, 412.2 nCPM)
- GTSE1: (cell type enhanced, 42.5 nCPM)
- GUSB: (cell type enhanced, 157.3 nCPM)
- GYPC: (cell type enhanced, 948.9 nCPM)
- H3C12 (H3 clustered histone 12): (cell type enhanced, 37.9 nCPM)
- HACD4: (cell type enhanced, 101.1 nCPM)
- HAGHL: (cell type enhanced, 66.8 nCPM)
- HAVCR2: (group enriched, 197.0 nCPM)
- HCK: (cell type enhanced, 273.5 nCPM)
- HCST: (cell type enhanced, 855.7 nCPM)
- HEXA: (cell type enhanced, 105.2 nCPM)
- HEXB: (cell type enhanced, 297.4 nCPM)
- HFE: (cell type enhanced, 27.7 nCPM)
- HHEX: (cell type enhanced, 139.0 nCPM)
- HK3: (cell type enhanced, 35.9 nCPM)
- HLX: (cell type enhanced, 62.8 nCPM)
- HMOX1 (heme oxygenase 1): (cell type enhanced, 717.7 nCPM)
- HNMT: (cell type enhanced, 460.2 nCPM)
- HPGDS (hematopoietic prostaglandin D synthase): (group enriched, 1753.4 nCPM)
- HRH1: (cell type enhanced, 189.5 nCPM)
- HS3ST2: (cell type enhanced, 84.6 nCPM)
- HSD17B14 (hydroxysteroid 17-beta dehydrogenase 14): (cell type enhanced, 294.8 nCPM)
- HSF4: (cell type enhanced, 54.3 nCPM)
- HTR7: (cell type enhanced, 15.0 nCPM)
- IDH1: (cell type enhanced, 251.4 nCPM)
- IFI16: (cell type enhanced, 412.5 nCPM)
- IFI35: (cell type enhanced, 111.1 nCPM)
- IFIT1 (interferon induced protein with tetratricopeptide repeats 1): (cell type enhanced, 61.3 nCPM)
- IGF1: (cell type enhanced, 337.5 nCPM)
- IGF2BP1: (cell type enhanced, 16.2 nCPM)
- IGF2BP3: (cell type enhanced, 186.9 nCPM)
- IGFBP4: (cell type enhanced, 626.1 nCPM)
- IGFBPL1: (cell type enhanced, 15.8 nCPM)
- IGFLR1: (cell type enhanced, 13.0 nCPM)
- IGSF6: (cell type enhanced, 188.3 nCPM)
- IL10 (interleukin 10): (cell type enhanced, 31.0 nCPM)
- IL10RA: (cell type enhanced, 83.9 nCPM)
- IL12RB2: (cell type enhanced, 63.4 nCPM)
- INKA1: (cell type enhanced, 124.8 nCPM)
- IRF5: (cell type enhanced, 48.1 nCPM)
- IRX6: (cell type enhanced, 12.7 nCPM)
- ISG15: (cell type enhanced, 357.6 nCPM)
- ITGAM: (cell type enhanced, 96.0 nCPM)
- ITGB2: (cell type enhanced, 522.8 nCPM)
- ITGB5: (cell type enhanced, 230.0 nCPM)
- ITM2B: (cell type enhanced, 3696.1 nCPM)
- KCNAB2: (cell type enhanced, 102.8 nCPM)
- KCNE3: (cell type enhanced, 68.3 nCPM)
- KCNJ5: (cell type enhanced, 133.7 nCPM)
- KCTD12: (cell type enhanced, 384.0 nCPM)
- KIF20A (kinesin family member 20A): (cell type enhanced, 9.2 nCPM)
- KIFC1: (cell type enhanced, 11.2 nCPM)
- KIRREL2: (cell type enhanced, 6.8 nCPM)
- KXD1 (KxDL motif containing 1): (cell type enhanced, 146.2 nCPM)
- LAG3: (cell type enhanced, 27.7 nCPM)
- LAGE3: (cell type enhanced, 185.6 nCPM)
- LAMTOR1: (cell type enhanced, 630.3 nCPM)
- LAMTOR2: (cell type enhanced, 576.6 nCPM)
- LAMTOR4: (cell type enhanced, 704.1 nCPM)
- LAP3: (cell type enhanced, 374.7 nCPM)
- LAPTM5: (cell type enhanced, 935.6 nCPM)
- LAT2: (cell type enhanced, 106.7 nCPM)
- LBX2: (cell type enhanced, 6.9 nCPM)
- LGALS1: (cell type enhanced, 2831.6 nCPM)
- LGALS9: (cell type enhanced, 310.2 nCPM)
- LGI2: (cell type enhanced, 8.7 nCPM)
- LGMN (legumain): (cell type enhanced, 2621.1 nCPM)
- LIPA (lipase A, lysosomal acid type): (cell type enhanced, 319.2 nCPM)
- LOXL3: (cell type enhanced, 35.3 nCPM)
- LPAR5: (cell type enhanced, 81.8 nCPM)
- LRRC25: (cell type enhanced, 32.0 nCPM)
- LRRC39: (cell type enhanced, 246.8 nCPM)
- LRRC4: (cell type enhanced, 46.7 nCPM)
- LSM10: (cell type enhanced, 133.9 nCPM)
- LST1: (cell type enhanced, 210.4 nCPM)
- LTC4S: (cell type enhanced, 70.9 nCPM)
- LY86 (lymphocyte antigen 86): (cell type enhanced, 230.3 nCPM)
- LY96: (group enriched, 1025.7 nCPM)
- LYL1: (cell type enhanced, 200.1 nCPM)
- LYVE1: (cell type enhanced, 1969.3 nCPM)
- M6PR: (cell type enhanced, 118.6 nCPM)
- MAF: (cell type enhanced, 630.0 nCPM)
- MAFB: (cell type enhanced, 568.0 nCPM)
- MAGEF1: (cell type enhanced, 129.7 nCPM)
- MAP3K8: (cell type enhanced, 515.3 nCPM)
- MAPKAPK3: (cell type enhanced, 128.4 nCPM)
- MCOLN1: (cell type enhanced, 111.6 nCPM)
- MCUB: (cell type enhanced, 153.3 nCPM)
- MDH1: (cell type enhanced, 595.9 nCPM)
- MEF2C: (cell type enhanced, 669.1 nCPM)
- MFNG: (cell type enhanced, 37.3 nCPM)
- MFSD1: (cell type enhanced, 287.1 nCPM)
- MGST2: (cell type enhanced, 691.8 nCPM)
- MILR1: (cell type enhanced, 144.8 nCPM)
- MKNK1: (cell type enhanced, 367.7 nCPM)
- MLKL: (cell type enhanced, 37.5 nCPM)
- MMP14: (cell type enhanced, 102.2 nCPM)
- MPEG1: (cell type enhanced, 99.6 nCPM)
- MPP1: (cell type enhanced, 412.4 nCPM)
- MPV17: (cell type enhanced, 200.7 nCPM)
- MRC1: (cell type enhanced, 549.3 nCPM)
- MRPL14: (cell type enhanced, 476.4 nCPM)
- MS4A4A: (cell type enhanced, 591.2 nCPM)
- MS4A6A: (cell type enhanced, 465.3 nCPM)
- MYO7A: (cell type enhanced, 57.8 nCPM)
- NAA20: (cell type enhanced, 430.5 nCPM)
- NAGA: (cell type enhanced, 116.9 nCPM)
- NAGK: (cell type enhanced, 227.0 nCPM)
- NCF4: (group enriched, 352.2 nCPM)
- NCKAP1L: (cell type enhanced, 199.5 nCPM)
- NDUFS3: (cell type enhanced, 175.6 nCPM)
- NECAP2: (cell type enhanced, 188.8 nCPM)
- NEK6: (cell type enhanced, 159.8 nCPM)
- NEURL2: (cell type enhanced, 62.3 nCPM)
- NFATC2: (cell type enhanced, 239.6 nCPM)
- NFKBID: (cell type enhanced, 115.5 nCPM)
- NFKBIE: (cell type enhanced, 62.5 nCPM)
- NICOL1: (cell type enhanced, 358.6 nCPM)
- NINJ1: (cell type enhanced, 1040.5 nCPM)
- NINJ2: (cell type enhanced, 54.7 nCPM)
- NIPSNAP3A: (cell type enhanced, 134.3 nCPM)
- NIPSNAP3B: (cell type enhanced, 38.5 nCPM)
- NME4: (cell type enhanced, 217.0 nCPM)
- NOP10: (cell type enhanced, 1115.1 nCPM)
- NPL (N-acetylneuraminate pyruvate lyase): (cell type enhanced, 1197.9 nCPM)
- NRP1: (cell type enhanced, 616.3 nCPM)
- NRP2: (cell type enhanced, 377.9 nCPM)
- NUDT1: (cell type enhanced, 125.0 nCPM)
- NUDT14: (cell type enhanced, 51.1 nCPM)
- NUDT5: (cell type enhanced, 230.7 nCPM)
- NUSAP1: (cell type enhanced, 4.6 nCPM)
- OAS1: (cell type enhanced, 151.5 nCPM)
- OLFML2B: (cell type enhanced, 75.8 nCPM)
- ORAI3: (cell type enhanced, 8.8 nCPM)
- OSTF1 (osteoclast stimulating factor 1): (cell type enhanced, 394.0 nCPM)
- OTOA: (cell type enhanced, 51.6 nCPM)
- OTULINL: (cell type enhanced, 198.4 nCPM)
- OXA1L: (cell type enhanced, 182.1 nCPM)
- P2RX4: (cell type enhanced, 171.8 nCPM)
- PARP15 (poly(ADP-ribose) polymerase family member 15): (cell type enhanced, 31.6 nCPM)
- PARVG: (cell type enhanced, 68.9 nCPM)
- PCDH12: (cell type enhanced, 83.5 nCPM)
- PDE1B: (cell type enhanced, 23.7 nCPM)
- PEPD: (cell type enhanced, 394.7 nCPM)
- PFN1: (cell type enhanced, 4932.2 nCPM)
- PGBD5: (cell type enhanced, 65.8 nCPM)
- PGLS: (cell type enhanced, 389.7 nCPM)
- PHF19: (cell type enhanced, 45.8 nCPM)
- PI4K2A: (cell type enhanced, 57.1 nCPM)
- PIF1: (cell type enhanced, 8.8 nCPM)
- PIK3R6: (cell type enhanced, 24.7 nCPM)
- PIMREG: (cell type enhanced, 15.2 nCPM)
- PKD2L1: (cell type enhanced, 16.0 nCPM)
- PLA2G15: (cell type enhanced, 205.4 nCPM)
- PLA2G7: (cell type enriched, 504.3 nCPM)
- PLCB2: (cell type enhanced, 46.5 nCPM)
- PLD3: (cell type enhanced, 671.9 nCPM)
- PLK1: (cell type enhanced, 32.1 nCPM)
- PLTP: (cell type enriched, 3538.9 nCPM)
- PLXND1: (cell type enhanced, 154.3 nCPM)
- PMP22: (cell type enhanced, 1289.5 nCPM)
- POLR2E: (cell type enhanced, 344.8 nCPM)
- POLR2G: (cell type enhanced, 250.1 nCPM)
- PPM1M (protein phosphatase, Mg2+/Mn2+ dependent 1M): (cell type enhanced, 46.8 nCPM)
- PPM1N: (cell type enhanced, 34.7 nCPM)
- PPP1CA: (cell type enhanced, 400.6 nCPM)
- PRR5: (cell type enhanced, 37.1 nCPM)
- PRSS36: (cell type enhanced, 34.7 nCPM)
- PSMB3: (cell type enhanced, 452.2 nCPM)
- PSMC4: (cell type enhanced, 145.7 nCPM)
- PSTPIP1: (cell type enhanced, 65.6 nCPM)
- PTAFR: (cell type enhanced, 113.5 nCPM)
- PTMS: (cell type enhanced, 876.3 nCPM)
- PTPN6: (cell type enhanced, 268.1 nCPM)
- PYCARD: (cell type enhanced, 539.7 nCPM)
- PYGL: (cell type enhanced, 436.6 nCPM)
- QPRT: (cell type enhanced, 234.4 nCPM)
- QRFP: (cell type enhanced, 1.0 nCPM)
- RAB20 (RAB20, member RAS oncogene family): (cell type enhanced, 270.2 nCPM)
- RAB32 (RAB32, member RAS oncogene family): (cell type enhanced, 404.9 nCPM)
- RAB39A: (cell type enhanced, 18.2 nCPM)
- RAB3IL1 (RAB3A interacting protein like 1): (cell type enhanced, 146.1 nCPM)
- RAB42: (cell type enriched, 161.0 nCPM)
- RAC2: (cell type enhanced, 170.8 nCPM)
- RAD51AP1: (cell type enhanced, 65.0 nCPM)
- RASSF4: (cell type enhanced, 285.5 nCPM)
- RBPJ: (cell type enhanced, 4704.0 nCPM)
- RCN3: (cell type enhanced, 44.8 nCPM)
- RELT: (cell type enhanced, 43.0 nCPM)
- RENBP (renin binding protein): (cell type enhanced, 301.2 nCPM)
- REX1BD: (cell type enhanced, 340.3 nCPM)
- RGCC: (cell type enhanced, 374.1 nCPM)
- RGL1: (cell type enhanced, 254.4 nCPM)
- RGS10: (cell type enhanced, 876.2 nCPM)
- RGS19: (cell type enhanced, 160.5 nCPM)
- RGS2: (cell type enhanced, 519.3 nCPM)
- RHBDF2: (cell type enhanced, 84.9 nCPM)
- RHOG: (cell type enhanced, 273.9 nCPM)
- RIN3: (cell type enhanced, 193.4 nCPM)
- RIPK3: (cell type enhanced, 2.1 nCPM)
- RNASE1: (cell type enhanced, 3208.8 nCPM)
- RNASE6: (cell type enhanced, 288.5 nCPM)
- RNASET2: (cell type enhanced, 254.4 nCPM)
- RNF135: (cell type enhanced, 83.8 nCPM)
- RNF166: (cell type enhanced, 46.4 nCPM)
- RPP25: (cell type enhanced, 154.4 nCPM)
- RUMY2 (RUMY family member 2): (cell type enhanced, 11.7 nCPM)
- RUMY3: (cell type enhanced, 2.8 nCPM)
- S100A1: (cell type enhanced, 449.1 nCPM)
- S100A4: (cell type enhanced, 2097.9 nCPM)
- S100Z: (cell type enhanced, 32.8 nCPM)
- S1PR1: (cell type enhanced, 28.1 nCPM)
- SASH3: (cell type enhanced, 53.5 nCPM)
- SCAMP2: (cell type enhanced, 225.3 nCPM)
- SCIMP: (cell type enhanced, 32.5 nCPM)
- SCIN: (cell type enhanced, 240.6 nCPM)
- SCN1B: (cell type enhanced, 64.1 nCPM)
- SCN9A: (cell type enhanced, 347.3 nCPM)
- SCNM1: (cell type enhanced, 119.3 nCPM)
- SDCBP: (cell type enhanced, 1104.7 nCPM)
- SDSL: (cell type enhanced, 60.6 nCPM)
- SELENOP: (cell type enhanced, 1839.8 nCPM)
- SELPLG: (cell type enhanced, 58.8 nCPM)
- SH3BGRL: (cell type enhanced, 615.2 nCPM)
- SH3BGRL3: (cell type enhanced, 2083.5 nCPM)
- SH3TC1: (cell type enhanced, 75.7 nCPM)
- SIGLEC1: (group enriched, 226.6 nCPM)
- SIGLEC12: (cell type enhanced, 4.8 nCPM)
- SIGLEC15: (cell type enhanced, 18.2 nCPM)
- SIGLEC16: (cell type enhanced, 3.9 nCPM)
- SIGLEC7: (cell type enhanced, 27.4 nCPM)
- SIGLEC9: (cell type enhanced, 60.0 nCPM)
- SIRPA: (cell type enhanced, 143.4 nCPM)
- SIRPB2: (cell type enhanced, 29.5 nCPM)
- SLAMF8: (cell type enhanced, 12.1 nCPM)
- SLC12A5: (cell type enhanced, 42.8 nCPM)
- SLC15A3: (cell type enhanced, 116.6 nCPM)
- SLC17A9: (cell type enhanced, 21.4 nCPM)
- SLC18B1: (cell type enhanced, 158.2 nCPM)
- SLC25A19: (cell type enhanced, 42.9 nCPM)
- SLC28A1: (group enriched, 123.5 nCPM)
- SLC29A3: (cell type enhanced, 33.8 nCPM)
- SLC2A8: (cell type enhanced, 139.2 nCPM)
- SLC37A2: (cell type enhanced, 91.8 nCPM)
- SLC38A12: (cell type enhanced, 48.9 nCPM)
- SLC38A6: (cell type enhanced, 185.9 nCPM)
- SLC46A1: (cell type enhanced, 45.7 nCPM)
- SLC66A1 (solute carrier family 66 member 1): (cell type enhanced, 60.5 nCPM)
- SLC7A7 (solute carrier family 7 member 7): (cell type enhanced, 219.9 nCPM)
- SLC9A9: (cell type enhanced, 1255.6 nCPM)
- SLCO2B1: (group enriched, 262.9 nCPM)
- SLFN11 (schlafen family member 11): (cell type enhanced, 81.5 nCPM)
- SMIM29: (cell type enhanced, 153.2 nCPM)
- SMIM30: (cell type enhanced, 353.7 nCPM)
- SNAPIN: (cell type enhanced, 119.8 nCPM)
- SNRNP25: (cell type enhanced, 151.8 nCPM)
- SNRPC: (cell type enhanced, 330.8 nCPM)
- SNX2: (cell type enhanced, 683.0 nCPM)
- SNX20: (cell type enhanced, 18.2 nCPM)
- SNX3: (cell type enhanced, 1602.4 nCPM)
- SNX5: (cell type enhanced, 216.0 nCPM)
- SNX6: (cell type enhanced, 471.7 nCPM)
- SNX8: (cell type enhanced, 215.4 nCPM)
- SOWAHD: (cell type enhanced, 20.6 nCPM)
- SPC24: (cell type enhanced, 28.7 nCPM)
- SPI1: (cell type enhanced, 502.2 nCPM)
- SPP1: (cell type enriched, 104895.0 nCPM)
- SPR: (cell type enhanced, 66.9 nCPM)
- SPRED1: (cell type enhanced, 384.6 nCPM)
- STAB1: (cell type enhanced, 295.1 nCPM)
- STMN1: (cell type enhanced, 864.3 nCPM)
- STX7: (cell type enhanced, 364.5 nCPM)
- STYXL2: (cell type enhanced, 47.3 nCPM)
- SUCNR1: (cell type enhanced, 32.8 nCPM)
- SUSD3: (cell type enhanced, 107.3 nCPM)
- TAL1: (cell type enhanced, 36.6 nCPM)
- TANGO2 (transport and golgi organization 2 homolog): (cell type enhanced, 102.6 nCPM)
- TASL: (cell type enhanced, 35.2 nCPM)
- TEX14: (cell type enhanced, 729.8 nCPM)
- TFEC: (cell type enhanced, 86.7 nCPM)
- TFPT: (cell type enhanced, 154.3 nCPM)
- THAP8: (cell type enhanced, 23.2 nCPM)
- TIMM17B: (cell type enhanced, 149.4 nCPM)
- TIMP2: (cell type enhanced, 429.2 nCPM)
- TK1: (cell type enhanced, 86.0 nCPM)
- TLR7: (cell type enhanced, 47.7 nCPM)
- TM2D2: (cell type enhanced, 424.7 nCPM)
- TM6SF1: (cell type enhanced, 63.6 nCPM)
- TMC6: (cell type enhanced, 98.8 nCPM)
- TMC8: (cell type enhanced, 86.6 nCPM)
- TMEM106A: (cell type enhanced, 107.9 nCPM)
- TMEM121B: (cell type enhanced, 5.3 nCPM)
- TMEM150B: (cell type enhanced, 12.1 nCPM)
- TMEM255B: (cell type enhanced, 21.3 nCPM)
- TMEM273: (cell type enhanced, 193.7 nCPM)
- TMEM37: (cell type enhanced, 92.1 nCPM)
- TMEM60: (cell type enhanced, 104.9 nCPM)
- TMEM70: (cell type enhanced, 137.0 nCPM)
- TMEM86A: (cell type enhanced, 67.0 nCPM)
- TMIGD3: (group enriched, 524.7 nCPM)
- TMSB4X: (cell type enhanced, 36355.5 nCPM)
- TMT1B (thiol methyltransferase 1B): (cell type enhanced, 166.6 nCPM)
- TNFRSF1A: (cell type enhanced, 287.7 nCPM)
- TNFRSF1B: (cell type enhanced, 137.6 nCPM)
- TNFSF18: (cell type enhanced, 32.0 nCPM)
- TNFSF8 (TNF superfamily member 8): (cell type enhanced, 27.5 nCPM)
- TOP2A: (cell type enhanced, 172.0 nCPM)
- TOR2A: (cell type enhanced, 76.9 nCPM)
- TRAPPC2L: (cell type enhanced, 330.0 nCPM)
- TREM2: (cell type enriched, 979.9 nCPM)
- TRIM47: (cell type enhanced, 106.9 nCPM)
- TROAP: (cell type enhanced, 27.7 nCPM)
- TRPM2: (cell type enhanced, 103.7 nCPM)
- TRPV2: (cell type enhanced, 39.6 nCPM)
- TSPAN4: (cell type enhanced, 365.7 nCPM)
- TTYH3: (cell type enhanced, 283.9 nCPM)
- TUBA1A: (cell type enhanced, 683.1 nCPM)
- TUBA1B: (cell type enhanced, 3042.0 nCPM)
- TYMS: (cell type enhanced, 115.2 nCPM)
- TYROBP: (cell type enhanced, 3768.1 nCPM)
- UAP1L1: (cell type enhanced, 31.8 nCPM)
- UBE2C: (cell type enhanced, 143.6 nCPM)
- UBE2L6: (cell type enhanced, 195.8 nCPM)
- UCP2 (uncoupling protein 2): (cell type enhanced, 658.5 nCPM)
- UNC13D: (cell type enhanced, 110.0 nCPM)
- UNC93B1 (unc-93B1 regulator of TLR signaling): (cell type enhanced, 103.8 nCPM)
- VAMP8: (cell type enhanced, 1456.6 nCPM)
- VAT1: (cell type enhanced, 199.7 nCPM)
- VAV1 (vav guanine nucleotide exchange factor 1): (cell type enhanced, 126.1 nCPM)
- VMA12: (cell type enhanced, 9.5 nCPM)
- VMA21: (cell type enhanced, 161.2 nCPM)
- VPS18 (VPS18 core subunit of CORVET and HOPS complexes): (cell type enhanced, 39.9 nCPM)
- VPS29: (cell type enhanced, 543.9 nCPM)
- VSIG4: (cell type enhanced, 2052.5 nCPM)
- WAS: (cell type enhanced, 174.0 nCPM)
- WDR91: (cell type enhanced, 84.7 nCPM)
- YIF1B (Yip1 interacting factor homolog B, membrane trafficking protein): (cell type enhanced, 116.2 nCPM)
- ZDHHC12: (cell type enhanced, 151.2 nCPM)
- ZNF467: (cell type enhanced, 33.1 nCPM)
- ZNF469: (cell type enhanced, 7.3 nCPM)
- ZWINT: (cell type enhanced, 72.3 nCPM)
